# Cardiac Arrhythmia

Organism: Homo sapiens
Source: Harmonizome dataset DisGeNET Gene-Phenotype Associations
Set type: phenotype
Association: gene-phenotype associations curated from genetic association studies
Measurement: genetic association by data aggregation from genome-wide association and other genetic association studies

Any disturbances of the normal rhythmic beating of the heart or MYOCARDIAL CONTRACTION. Cardiac arrhythmias can be classified by the abnormalities in HEART RATE, disorders of electrical impulse generation, or impulse conduction. (Experimental Factor Ontology, EFO_0004269)

Genes (529):
A2ML1, ABCB1, ABCC8, ABCC9, ACADM, ACE, ACE2, ACOT7, ACP3, ACTBL2, ACTG1, ACTG2, ACTN2, ADA2, ADAMTS13, ADCY10, ADCY6, ADCYAP1, ADIPOQ, ADM, ADRB1, AGT, AGTR1, AIP, AKAP10,
AKT1, ALB, ALDH2, ALG10, ALG10B, AMBP, ANGPT2, ANK2, APLN, APRT, ASAP1, ASAP2, ASRGL1, ATM, ATN1, ATP2A2, AVP, BAG3, BCHE, BET1, BIN1, BMAL1, BMP2, BRAF, BRCA2,
BRD4, BTBD8, CAAP1, CACNA1C, CACNA1H, CACNA2D1, CACNA2D2, CAD, CALCR, CALM1, CALM2, CALM3, CALR, CAMK2D, CAMKMT, CAP1, CASP1, CASQ2, CASR, CAT, CAV3, CAVIN1, CAVIN4, CD36, CD38,
CD40LG, CDAN1, CES2, CHDH, CHI3L1, CHPT1, CLN3, CNNM2, COL4A1, COL4A5, COX7B, CPT1A, CPT2, CREBBP, CREG1, CRP, CSF1, CTLA4, CTNNA3, CTNNB1, CUX1, CUZD1, CYBB, CYP19A1, DCDC2,
DCT, DECR1, DMD, DMPK, DPP10, DPP6, DRD4, DSC2, DSG2, DSP, DUOX1, DUOX2, DYSF, EBPL, EDA, EDN1, EFEMP2, EGF, EHD4, ELANE, ELK3, ELN, EMD, EP300, EPHA3,
EPHX2, ERCC6, ERCC8, ERG, ESAM, ESR1, ESR2, ESRRG, ETV1, F2, FAM20C, FANCC, FBLN5, FBN1, FGF13, FGF23, FHL1, FHL5, FKBP1B, FLNC, FOXC2, FSD1, FSD1L, GATA1, GATA4,
GATA5, GCG, GCLC, GCOM1, GDAP1, GDF11, GDF15, GJA1, GJA5, GJC1, GLA, GNA11, GNAI2, GNAQ, GNG11, GP6, GPC3, GPC4, GPD1L, GPX4, GSN, GSTP1, GTPBP3, GYG1, HACD1,
HADHA, HADHB, HAND1, HARS1, HBB, HCCS, HCLS1, HCN4, HFE, HGS, HJV, HLA-B, HLA-DPA1, HLA-DPB1, HLA-DRB1, HMBS, HMGB1, HOPX, HOXD13, HRAS, HRC, HSPB7, HSPG2, HTR4, IDS,
IL10, IL17A, IL1B, IL2RA, IL2RB, IL4, IL6, ITPKB, ITPR1, ITPR3, KAT6B, KCNA4, KCNA5, KCNC4, KCND2, KCND3, KCNE1, KCNE2, KCNE3, KCNE4, KCNH1, KCNH2, KCNIP2, KCNIP4, KCNJ2,
KCNJ5, KCNJ8, KCNK17, KCNK2, KCNK3, KCNQ1, KHSRP, KLF2, KLHL24, KLK3, KNG1, KRAS, KRIT1, KRT7, LAMA2, LAMP2, LARS2, LEP, LGALS3, LMNA, LNPEP, LOC105371045, LRP6, LRRC10, LZTR1,
MAP6, MAPK3, MAPK9, MAPKAP1, MC5R, MECP2, MEF2A, MEFV, MFAP1, MGME1, MMD, MMP1, MMP3, MMRN1, MOCOS, MPO, MRAS, MRPS30, MT-ATP6, MT-CO3, MT-CYB, MT-ND1, MT-ND2, MT-ND4, MT-ND4L,
MT-ND5, MT-ND6, MTO1, MTPAP, MYH6, MYH7, MYLK2, MYOZ2, MYZAP, NAA10, NCS1, NDUFB11, NGF, NKX2-5, NLRP3, NOS1AP, NOS3, NR1I2, NR3C2, NRAS, NTRK1, OBSCN, OPRD1, OPRK1, OPRL1,
P2RX1, P2RX2, P2RX3, P2RX4, P2RX5, P2RX6, P2RX7, P2RY1, P2RY2, PACC1, PAEP, PAK1, PAPOLA, PCCA, PCCB, PCLAF, PCYT1A, PDAP1, PDE4D, PDE5A, PDF, PDPR, PER1, PEX1, PEX10,
PEX11B, PEX12, PEX13, PEX14, PEX16, PEX19, PEX2, PEX26, PEX3, PEX5, PEX6, PEX7, PGM1, PHOX2B, PHYH, PICALM, PIK3CA, PIK3CB, PIK3CD, PIK3CG, PITX2, PKP2, PLB1, PLEC, PLN,
PMEL, PML, POLG2, POLR2M, POMC, POPDC1, POPDC2, POTEM, POU2F3, PPARGC1B, PPP1R1A, PREP, PRKAA2, PRKAG2, PRTN3, PSIP1, PSMB8, PTGS2, PTH, PTK2B, PTPA, PTPN11, PTPN22, QRSL1, RABGEF1,
RAF1, RANGRF, RAP1A, RAPGEF3, RAPGEF4, RASA2, RBM20, RBM25, RBM45, REG3A, REN, REST, RGS6, RHOA, RIT1, RPL11, RPL15, RPL18, RPL26, RPL27, RPL35, RPL35A, RPL5, RPS10, RPS15A,
RPS17, RPS19, RPS24, RPS26, RPS27, RPS28, RPS29, RPS7, RRAS, RUNX3, RYR1, RYR2, S100A1, SALL4, SARDH, SCD, SCG2, SCLY, SCN10A, SCN1A, SCN1B, SCN3B, SCN4A, SCN5A, SCNN1A,
SCNN1B, SCNN1G, SCO2, SELENON, SELP, SERPINA3, SERPINB6, SESN2, SGK1, SGO1, SGSM3, SHOC2, SHOX2, SIGLEC7, SIGMAR1, SIRPA, SIRT1, SLC19A2, SLC22A2, SLC22A5, SLC33A1, SLC40A1, SLC6A4, SLC6A8, SLC8A1,
SMAD7, SMCP, SMUG1, SNAP91, SNRNP70, SNTA1, SOD1, SOD2, SORBS1, SOS1, SOS2, SOX10, SPECC1L, SPRED2, SPTBN1, SQLE, SRL, SRSF5, STIL, STIM1, STX6, SULT2A1, SYNE2, TAB2, TACR3,
TAFAZZIN, TAL1, TANGO2, TBPL1, TBX2, TBX20, TBX3, TBX5, TCF3, TDP2, TEAD4, TECRL, TERF2IP, TGFB1, TGFB3, TIMP1, TMEM70, TNF, TNFRSF1B, TNNI3, TNNI3K, TNNT2, TNXB, TOP3A, TOPORS,
TPM1, TRDN, TRH, TRPA1, TRPC3, TRPM4, TRPM7, TSC1, TSC2, TSPO, TSR2, TTN, TTPA, TTR, TUSC2, TYRP1, UCP2, UGCG, VARS2, VCL, VEGFA, VHL, VPS51, VWF, WIPI2,
XIRP2, ZAP70, ZC4H2, ZFHX3

Link: https://www.disgenet.org/browser/0/1/0/C0003811
